TRIM28
Homo sapiens, miEAA, miRTarBase mature

microRNAs (65):
hsa-miR-378g, hsa-miR-183-5p, hsa-miR-1972, hsa-miR-4741, hsa-miR-4755-3p, hsa-miR-6747-5p, hsa-miR-6754-5p, hsa-miR-4651, hsa-miR-4675, hsa-miR-15a-5p, hsa-miR-542-3p, hsa-miR-1296-3p, hsa-miR-221-3p, hsa-miR-6753-5p, hsa-miR-4505, hsa-miR-193b-3p, hsa-miR-423-5p, hsa-miR-6812-5p, hsa-miR-6890-5p, hsa-miR-4717-5p, hsa-miR-5000-3p, hsa-miR-6829-5p, hsa-miR-505-3p, hsa-miR-6778-5p, hsa-miR-877-3p,
hsa-miR-4773, hsa-miR-608, hsa-miR-4656, hsa-miR-505-5p, hsa-miR-6857-5p, hsa-let-7b-5p, hsa-miR-5787, hsa-miR-3190-5p, hsa-miR-3620-5p, hsa-miR-6819-5p, hsa-miR-92a-3p, hsa-miR-5001-5p, hsa-miR-342-5p, hsa-miR-3925-5p, hsa-miR-4745-5p, hsa-miR-4700-3p, hsa-miR-4650-5p, hsa-miR-4450, hsa-miR-1587, hsa-miR-149-5p, hsa-miR-4664-5p, hsa-miR-491-5p, hsa-miR-6777-5p, hsa-miR-4492, hsa-miR-4733-3p,
hsa-miR-484, hsa-miR-93-3p, hsa-miR-4270, hsa-miR-5702, hsa-miR-4481, hsa-miR-3919, hsa-miR-30a-5p, hsa-miR-762, hsa-miR-4436a, hsa-miR-7113-5p, hsa-miR-744-5p, hsa-miR-4498, hsa-miR-6737-5p, hsa-miR-4441, hsa-miR-1233-5p
